Organism: Homo sapiens
Source: Harmonizome dataset TISSUES Text-mining Tissue Protein Expression Evidence Scores
Set type: tissue
Association: protein-tissue associations from automated text-mining of biomedical literature
Measurement: association by text-mining

Genes (201):
GLIS2, PRF1, KLRK1, IL2, GZMB, KLRD1, IL2RA, KLRC1, NCAM1, GZMA, CD244, NCR1, MICA, STAC, AFG1L, KLRG2, CLEC2L, SCYL1, HACE1, VAMP7, SERPINB9, CD48, KIR2DL1, HLA-G, KLRB1,
LILRB1, GNLY, STAT4, POPDC3, SH2D1A, KLRA1P, HLA-E, LCK, CD226, PRDM1, JAK3, HLA-B, HLA-C, KIR2DL2, ULBP2, RAET1L, ULBP1, GZMH, RAET1G, KLRC4, STAT3, HMBOX1, IL18RAP, STAT1, FASLG,
CD84, CD160, PTPN3, TYK2, GZMM, JAK1, MIR363, KIR3DL1, MAPK4, IL21, TNF, KIR2DL3, TFDP1, VAV1, SLAMF7, GZMK, LAMP1, VAMP4, TXN, KIR2DL4, IL18, RGS18, KIR3DL3, FCER2, ICAM1,
SLAMF1, MAPK12, ATL2, YKT6, FYN, KLRF1, IL15, ITGAL, PDLIM7, RGS8, JAK2, MICB, FRS2, PIGA, IL12RB2, HLA-A, CD96, IFNA1, EXOC2, IGHV3-30, MIR26B, LAT, DOCK8, RAB27A, RAET1E,
FOXO3, CD3D, RALB, CD80, CST7, MMP25, SRC, CORO1A, SLAMF6, ICAM3, CTRL, PLCG1, B3GAT1, ICAM2, SH3BP2, TYROBP, IRF1, ETS1, CX3CR1, ULBP3, CD247, SSB, CCL3L1, CD58, PCDH15,
CD7, XCL1, TBX21, RGS1, TMEM245, CD1E, IL1A, PTPN11, SHB, FUT2, PLXNB1, ATG5, CLEC1B, STAT5A, SH2B3, TNFRSF1A, MMP16, NSF, GPR135, SYK, CD86, CD69, RGS5, ERBB2, SELE,
NECTIN2, HNRNPU, GCNT4, IL18BP, CD19, CD53, DYNLT1, NDUFB9, CD3G, IL12RB1, CD40, CRLF2, PGM3, TNFRSF25, TARS1, RGS2, PLAU, PTGER4, CD2AP, EVPL, FUT7, NOD1, IL4R, CARD17P, ASGR2,
ASGR1, MIR146A, ITK, IFNAR2, NLRP3, BCL10, MGAT5, ZHX2, TLR1, DPP4, FER, ABL1, CNTN5, XRCC6, NOD2, SLC6A7, CTSA, SERPINB6, TRAF6, MMP2, TIA1, ACTB, RELA, ACTG1, SERPINA4,
PRLR

Gene list: natural killer cell line
